# vascular endothelial glycocalyx

Organism: Macaca mulatta
Source: Gene Ontology annotations
Aspect: cellular component
Evidence codes: IBA biological aspect of ancestor

The carbohydrate-rich layer lining the vascular endothelium connected to the endothelium through a variety of molecules, mainly proteoglycans and glycoproteins. These form a network in which soluble molecules, either plasma- or endothelium-derived, are incorporated.

Genes annotated directly (1):
- EMCN (endomucin): is active in, IBA

Identifier: GO:0120239
Synonyms: endothelial glycocalyx
Parent terms: is a glycocalyx
